Compound: GALLINAMIDE A
Species: Homo sapiens
Database: Probes & Drugs

Targets (4):
- CTSB (cathepsin B): biochemical pActivity 6.35
- CTSL (cathepsin L): covalent; biochemical pActivity 8.32
- CTSV (cathepsin V): biochemical pActivity 6.6
- FP3: biochemical pActivity 7.66
